# S1P4 pathway

Organism: Rattus norvegicus
Source: NCI-Nature Pathway Interaction Database, Enrichment Map gene sets
Note: members projected from human orthologs

Genes (13):
S1pr4, Gna12, Plcg1, Gnai1, Gna13, Mapk1, Gnai2, S1pr5, Rhoa, Gnai3, Mapk3, Gnao1, Gnaz
